Organism: Aspergillus nidulans FGSC A4
Source: Gene Ontology annotations
Aspect: biological process
Evidence codes: IBA biological aspect of ancestor; IEA electronic annotation

Genes annotated directly (2):
- ANIA_08032 (dTDP-4-dehydrorhamnose reductase family protein): involved in, IBA; IEA
- ANIA_01222: involved in, IBA; IEA

GO term: S-adenosylmethionine biosynthetic process
The chemical reactions and pathways resulting in the formation of S-adenosylmethionine, S-(5'-adenosyl)-L-methionine, an important intermediate in one-carbon metabolism.
Identifier: GO:0006556
Synonyms: S-adenosyl methionine biosynthesis; S-adenosyl methionine biosynthetic process; S-adenosylmethionine anabolism; S-adenosylmethionine biosynthesis; S-adenosylmethionine formation; S-adenosylmethionine synthesis
Parent terms: is a sulfur compound biosynthetic process; is a S-adenosylmethionine metabolic process
